GO term: spliceosomal complex
Species: Schizosaccharomyces pombe
Database: Gene Ontology annotations
Description: Any of a series of ribonucleoprotein complexes that contain snRNA(s) and small nuclear ribonucleoproteins (snRNPs), and are formed sequentially during the spliceosomal splicing of one or more substrate RNAs, and which also contain the RNA substrate(s) from the initial target RNAs of splicing, the splicing intermediate RNA(s), to the final RNA products. During cis-splicing, the initial target RNA is a single, contiguous RNA transcript, whether mRNA, snoRNA, etc., and the released products are a spliced RNA and an excised intron, generally as a lariat structure. During trans-splicing, there are two initial substrate RNAs, the spliced leader RNA and a pre-mRNA.
Identifier: GO:0005681
Synonyms: spliceosome complex
Parent terms: is a nuclear protein-containing complex; is a ribonucleoprotein complex
Child terms with annotated genes: U2-type spliceosomal complex (62); prespliceosome (32); precatalytic spliceosome (21); catalytic step 1 spliceosome (5); catalytic step 2 spliceosome (44); post-mRNA release spliceosomal complex (45); post-spliceosomal complex (2)
Aspect: cellular component
Evidence codes: EXP inferred from experiment; IBA biological aspect of ancestor; IC inferred by curator; IDA direct assay; IEA electronic annotation; IPI physical interaction; ISO sequence orthology; ISS sequence or structural similarity; NAS non-traceable author statement

Genes annotated directly (64):
- aar2 (U5 snRNP-associated protein Aar2): part of, NAS
- bpb1 (zinc finger-splicing factor Bpb1): part of, IDA PMID:24014766
- brr2 (U5 snRNP complex subunit Brr2): part of, IDA PMID:11884590; IDA PMID:16133344; IBA
- cdc28 (ATP-dependent RNA helicase Cdc28): part of, IDA PMID:24014766
- cdc5 (splicing factor Cdc5): part of, IDA PMID:11884590; IBA
- cwf10 (GTPase Cwf10): part of, IDA PMID:11884590
- cwf11 (protein Cwf11): part of, IDA PMID:11884590; IEA
- cwf12 (protein Cwf12): part of, IDA PMID:11884590
- cwf14 (regulator Swf14): part of, IDA PMID:11884590; IBA
- cwf15 (protein Cwf15): part of, IDA PMID:11884590; IEA
- cwf16 (splicing factor): part of, IDA PMID:11884590
- cwf18 (protein Cwf18): part of, IDA PMID:11884590
- cwf19 (protein Cwf19): part of, IDA PMID:11884590
- cwf2 (active spliceosome conformation promoter Cwf2): part of, IDA PMID:11884590
- cwf20 (protein Cwf20): part of, IDA PMID:11884590
- cwf23 (DNAJ domain protein Cwf23): part of, IDA PMID:11884590; IBA
- cwf24 (zf-C3HC4 domain-containing and GCN5-like protein cwf24): part of, IDA PMID:11884590
- cwf3 (protein Cwf3): part of, IDA PMID:11884590
- cwf4 (protein Cwf4): part of, IDA PMID:11884590
- cwf5 (Prp19 complex subunit, RNA-binding Cwf5): part of, IDA PMID:11884590
- cwf7 (Prp19 complex subunit Cwf7): part of, IDA PMID:11884590
- cyp1 (cyclophilin family peptidyl-prolyl cis-trans isomerase Cyp1): part of, IDA PMID:26292707
- dbr1 (RNA lariat debranching enzyme Dbr1): part of, IC
- dsk1 (SR protein-specific kinase Dsk1): part of, IDA PMID:24014766
- gih35 (ATP-dependent RNA helicase): part of, IPI with gpl1 PMID:36361590; IEA
- gpl1 (Gpl1-Gih35-Wdr83 complex RNA-binding subunit): part of, IPI with gih35 PMID:36361590
- lea1 (U2 snRNP-associated protein Lea1): part of, IDA PMID:11884590; IBA
- msl1 (U2 snRNP-associated protein Msl1): part of, IDA PMID:11884590
- nrl1 (NRDE-2 family protein): part of, EXP PMID:34209806
- ntr1 (RNA-binding splicing factor): part of, ISS
- pnn1 (putative pinin-like protein ppn1): part of, ISS
- prp16 (ATP-dependent RNA helicase Prp16): part of, IDA PMID:24014766; IBA
- prp17 (Prp19 complex WD repeat protein Prp17): part of, IDA PMID:11884590; IDA PMID:26292707; IEA
- prp19 (E3 ubiquitin-protein ligase PRP19): part of, IDA PMID:11884590
- prp2 (U2 small nuclear RNA auxiliary factor small subunit, U2AF-59): part of, IDA PMID:26215567
- prp22 (ATP-dependent RNA helicase, spliceosomal Prp22): part of, IDA PMID:24014766
- prp39 (U1 snRNP-associated protein Prp39): part of, IDA PMID:24014766
- prp40 (U1 snRNP-associated protein Prp40): part of, IDA PMID:24014766
- prp43 (ATP-dependent RNA helicase Prp43): part of, IDA PMID:24014766; IBA
- prp45 (mRNA splicing protein Prp45): part of, IDA PMID:11884590; IEA
- prp5 (Prp19 complex WD repeat protein Prp5): part of, IDA PMID:11884590
- pwi1 (splicing coactivator Pwi1): part of, ISO
- rsd1 (RNA-binding protein Rsd1): part of, IDA PMID:24014766
- rtf2 (DNA replication termination factor Rtf2): part of, EXP PMID:37615341
- saf4 (splicing-associated factor Saf4): part of, IDA PMID:24014766
- saf5 (protein saf5): part of, IPI with smd1 PMID:24298023; IBA
- sap61 (U2 snRNP-associated protein sap61): part of, IEA; IBA
- sde2 (splicing regulator Sde2): part of, IDA PMID:28947618
- slu7 (splicing factor Slu7): part of, IDA PMID:11884590; IBA
- smb1 (Sm snRNP core protein Smb1): part of, IDA PMID:11884590
- smd2 (Sm snRNP core protein Smd2): part of, IDA PMID:11884590; IEA
- smd3 (Sm snRNP core protein Smd3): part of, IDA PMID:11884590; IEA
- smf1 (Sm snRNP core protein Smf1): part of, IDA PMID:11884590; IEA
- snu66 (U4/U5/U6 small nuclear ribonucleoprotein complex subunit Snu66): part of, IC
- spf38 (U5 snRNP complex subunit Spf38): part of, IDA PMID:11884590; IEA
- SPOM_SPAC30D11.14C (RNA-binding protein): colocalizes with, IBA
- spp42 (U5 snRNP complex subunit Spp42): part of, IDA PMID:11884590; IEA
- srp1 (pre-mRNA-splicing factor srp1): part of, IDA PMID:24014766
- srp2 (guard protein for 5'-capping of pre-mRNAs Srp2/Npl3): part of, IDA PMID:24014766
- sum3 (translation initiation RNA helicase Sum3): part of, IDA PMID:24014766
- syf2 (SYF2 family splicing factor syf2): part of, IDA PMID:11884590
- tls1 (splicing factor Tls1): part of, IDA PMID:25245948; IBA
- uaf2 (U2 auxiliary factor small subunit Uaf2): part of, IDA PMID:26215567; IBA
- wdr83 (WD repeat-containing protein): part of, IPI with gpl1 PMID:36361590

Genes annotated directly: part of, IBA (6):
dim1, cay1, cwf28, mnh1, SPOM_SPAC31G5.21, SPOM_SPAC1952.06C

Genes annotated directly: part of, IEA (7):
prh1, snu23, dhx37, sme1, prp18, smg1, ucp12

Further genes annotated to more specific terms (52):
bis1, cip1, cip2, cwf21, cwf22, cwf25, cwf26, cwf29, cxr1, cyp7, cyp8, dre4, fal1, frg1, ini1, lsm2, lsm3, lsm7, lsm8, luc7, mcp60, mug161, ntr2, pabp, prp1,
prp10, prp11, prp12, prp28, prp31, prp38, rna4, saf1, saf2, saf3, sap10, sap114, sap145, sap49, sap62, smd1, snp27, snu13, SPOM_SPBP4H10.16C, ssa2, uap2, usp101, usp102, usp103, usp107,
wbp4, whi2
